# PMC7211126 F1

Organism: Homo sapiens
Source: Enrichr library PFOCR Pathways 2023
Set type: genes read from a pathway figure of a published paper
Resource: https://pfocr.wikipathways.org/

Genes (10):
- ATP13A2 (ATPase cation transporting 13A2)
- FBXO7 (F-box protein 7)
- GBA1 (glucosylceramidase beta 1)
- LRRK2 (leucine rich repeat kinase 2)
- PARK7 (Parkinsonism associated deglycase)
- PINK1 (PTEN induced kinase 1)
- PRKN (parkin RBR E3 ubiquitin protein ligase)
- SNCA (synuclein alpha)
- VPS13C (vacuolar protein sorting 13 homolog C)
- VPS35 (VPS35 retromer complex component)

Study: PMC7211126
